Organism: Candidozyma auris
Source: Gene Ontology annotations
Aspect: biological process
Evidence codes: IEA electronic annotation

Genes annotated directly: acts upstream of or within, IEA (28):
B9J08_000082, B9J08_000310, B9J08_000692, B9J08_002570, B9J08_003050, B9J08_004611, B9J08_004630, B9J08_005087, CJI97_000087, CJI97_000103, CJI97_000270, CJI97_001021, CJI97_001429, CJI97_001504, CJI97_001560, CJI97_002279, CJI97_002661, CJI97_003040, CJI97_003436, CJI97_003520, CJI97_003672, CJI97_003742, CJI97_003961, CJI97_004037, CJI97_004871,
CJI97_004928, CJI97_005039, CJI97_005114

Further genes annotated to more specific terms (19):
B9J08_000332, B9J08_000404, B9J08_000819, B9J08_000889, B9J08_000946, B9J08_001992, B9J08_003048, B9J08_003956, B9J08_004054, B9J08_004386, B9J08_004504, B9J08_004529, B9J08_004752, B9J08_005048, B9J08_005524, CJI97_001477, CJI97_001931, CJI97_002496, CJI97_004923

GO term: nucleocytoplasmic transport
The directed movement of molecules between the nucleus and the cytoplasm.
Identifier: GO:0006913
Parent terms: is a nuclear transport
Child terms with annotated genes: nuclear export (15); import into nucleus (4)
